Horsepox virus HSPV074c (ribonucleoside--diphosphate reductase large subunit)
Homo sapiens, Enrichr library Virus-Host PPI P-HIPSTer 2020

Set type: human proteins that interact, or are predicted to interact, with a virus or viral protein
Resource: http://phipster.org/

Genes (22):
- APP (amyloid beta precursor protein)
- BAG3 (BAG cochaperone 3)
- BRCA1 (BRCA1 DNA repair associated)
- EP300 (EP300 lysine acetyltransferase)
- GRB2 (growth factor receptor bound protein 2)
- HSPA4 (heat shock protein family A (Hsp70) member 4)
- NPM1 (nucleophosmin 1)
- PIK3R1 (phosphoinositide-3-kinase regulatory subunit 1)
- PLS3 (plastin 3)
- RAD23B (RAD23 nucleotide excision repair protein B)
- SFN (stratifin)
- SRC (SRC proto-oncogene, non-receptor tyrosine kinase)
- STAT1 (signal transducer and activator of transcription 1)
- STAT3 (signal transducer and activator of transcription 3)
- UBC (ubiquitin C)
- UBD (ubiquitin like modifier D)
- YWHAB (tyrosine 3-monooxygenase/tryptophan 5-monooxygenase activation protein beta)
- YWHAE (tyrosine 3-monooxygenase/tryptophan 5-monooxygenase activation protein epsilon)
- YWHAG (tyrosine 3-monooxygenase/tryptophan 5-monooxygenase activation protein gamma)
- YWHAH (tyrosine 3-monooxygenase/tryptophan 5-monooxygenase activation protein eta)
- YWHAQ (tyrosine 3-monooxygenase/tryptophan 5-monooxygenase activation protein theta)
- YWHAZ (tyrosine 3-monooxygenase/tryptophan 5-monooxygenase activation protein zeta)
